# regulation of transcription-coupled nucleotide-excision repair

Organism: Homo sapiens
Source: Gene Ontology annotations
Aspect: biological process
Evidence codes: IMP mutant phenotype

Any process that modulates the frequency, rate, or extent of the nucleotide-excision repair process that carries out preferential repair of DNA lesions on the actively transcribed strand of the DNA duplex. In addition, the transcription-coupled nucleotide-excision repair pathway is required for the recognition and repair of a small subset of lesions that are not recognized by the global genome nucleotide excision repair pathway.

Genes annotated directly (1):
- ERCC8 (ERCC excision repair 8, CSA ubiquitin ligase complex subunit): involved in, IMP PMID:17297471

Identifier: GO:0090262
Parent terms: is a regulation of nucleotide-excision repair
Regulates: regulates transcription-coupled nucleotide-excision repair
